Organism: Mus musculus
Source: miEAA, miRWalk GO mature

microRNAs (135):
mmu-let-7a-5p mmu-let-7b-5p mmu-let-7c-5p mmu-mir-100 mmu-miR-101a-3p mmu-miR-101b-3p mmu-miR-103-3p mmu-miR-106a-5p mmu-miR-106b-5p mmu-mir-10a mmu-miR-10a-5p mmu-miR-10b-5p mmu-miR-122-5p mmu-miR-124-3p mmu-miR-125b-5p mmu-miR-126a-3p mmu-miR-126a-5p mmu-miR-128-3p mmu-miR-130a-3p mmu-mir-132 mmu-miR-132-3p mmu-miR-133a-3p mmu-miR-133b-3p mmu-miR-134-5p mmu-miR-135a-5p
mmu-miR-135b-5p mmu-miR-136-5p mmu-mir-137 mmu-miR-137-3p mmu-miR-139-5p mmu-miR-140-5p mmu-miR-141-3p mmu-miR-142a-3p mmu-miR-143-3p mmu-miR-145a-5p mmu-miR-146a-5p mmu-miR-148a-3p mmu-miR-149-5p mmu-miR-150-5p mmu-miR-153-3p mmu-miR-155-5p mmu-miR-15a-5p mmu-miR-16-5p mmu-miR-17-5p mmu-miR-181a-5p mmu-miR-181b-5p mmu-miR-182-5p mmu-miR-18a-5p mmu-miR-190a-5p mmu-miR-191-5p
mmu-miR-192-5p mmu-miR-196a-5p mmu-miR-199a-3p mmu-miR-19a-3p mmu-miR-19b-3p mmu-miR-1a-3p mmu-miR-200a-3p mmu-miR-200b-3p mmu-miR-200c-3p mmu-miR-203-3p mmu-miR-204-5p mmu-miR-205-5p mmu-miR-206-3p mmu-miR-20a-5p mmu-miR-20b-5p mmu-miR-210-3p mmu-miR-211-5p mmu-miR-214-3p mmu-miR-215-5p mmu-miR-216a-5p mmu-miR-217-5p mmu-miR-218-5p mmu-miR-219a-5p mmu-miR-22-3p mmu-miR-223-3p
mmu-miR-23a-3p mmu-miR-23b-3p mmu-miR-24-3p mmu-miR-26a-5p mmu-miR-26b-5p mmu-miR-27a-3p mmu-miR-27b-3p mmu-miR-2861 mmu-miR-290a-3p mmu-miR-296-5p mmu-miR-297a-5p mmu-miR-298-5p mmu-miR-29a-3p mmu-miR-29b-3p mmu-miR-29c-3p mmu-miR-301b-3p mmu-miR-30a-5p mmu-miR-30b-5p mmu-miR-30c-5p mmu-miR-30d-5p mmu-miR-30e-5p mmu-miR-31-5p mmu-miR-320-3p mmu-miR-324-3p mmu-miR-326-3p
mmu-miR-335-5p mmu-miR-338-3p mmu-miR-340-5p mmu-miR-34a-5p mmu-miR-34b-5p mmu-miR-34c-5p mmu-miR-362-5p mmu-miR-363-3p mmu-miR-375-3p mmu-miR-3960 mmu-miR-425-5p mmu-miR-429-3p mmu-miR-433-3p mmu-miR-448-3p mmu-miR-449a-5p mmu-miR-451a mmu-miR-466h-5p mmu-miR-468-3p mmu-miR-470-5p mmu-miR-471-5p mmu-miR-486a-5p mmu-miR-494-3p mmu-miR-495-3p mmu-miR-503-5p mmu-miR-541-5p
mmu-miR-574-5p mmu-miR-696 mmu-miR-709 mmu-miR-7578 mmu-miR-758-3p mmu-miR-7b-5p mmu-miR-9-5p mmu-miR-92a-3p mmu-miR-93-5p mmu-miR-96-5p

microRNA set: GO0003677 dna binding
